Organism: Mus musculus
Source: Gene Ontology annotations
Aspect: biological process
Evidence codes: IMP mutant phenotype

Genes annotated directly (2):
- Mir208a (microRNA 208a): acts upstream of or within, IMP PMID:17379774
- Ttn (titin): acts upstream of or within, IMP PMID:17360664

Further genes annotated to more specific terms (44):
Myocd Ahr Tenm4 Rxrb Foxc2 Fgf2 Akap13 Map2k4 Arid2 Prkg1 Ccm2l Pdlim5 Fes Sorbs2 Dipk2a Meis1 Agt Abl1 Ski Agtr2 Gsk3b Gata4 Ang2 Mesp1 Fgf1
Bmp10 Adprhl1 Abcg2 Rxra Heg1 Sirt6 Adra1b Camk2d Nkx2-5 Tgfb2 Nppa Foxc1 Notch1 Smad1 Ctnnb1 S1pr1 Prkar1a Tgfbr3 Adra1a

GO term: heart growth
The increase in size or mass of the heart.
Identifier: GO:0060419
Parent terms: is a organ growth; part of heart development
Child terms with annotated genes: growth involved in heart morphogenesis (6); heart capillary growth (1); cardiac muscle tissue growth (40)
